Phenotype: embryonic/larval optic stalk
Species: Drosophila melanogaster
Database: FlyBase phenotype annotations (phenotypic class, or the anatomical structure affected)
Description: Receptor axons that arise in the eye disc gain access to the developing optic lobe in the supraesophageal hemisphere in the embryonic/larval brain by way of the optic stalk connecting these two structures. The optic stalk is tube-like and provides a funnel through which not only the imaginal receptor axons reach the brain, but also the axons of Bolwig's nerve (Meinertzhagen and Hanson, 1993).
Identifier: FBbt:00001931
Synonyms: larval optic stalk
Parent terms: is a nerve; part of larva

Genes whose perturbation gives this phenotype (12):
- bdl (borderless): bdl<EX2> (third instar larval stage) PMID:27131624
- BicD (Bicaudal D): BicD<r5> PMID:19515976
- CdGAPr (Cd GTPase activating protein-related): CdGAPr<NP3053> PMID:17360775; CdGAPr<EY13451> PMID:17360775
- disco (disconnected): disco<1> PMID:15075368
- dock (dreadlocks): dock<04723> PMID:8646773
- Fak (Focal adhesion kinase): Fak<CG1> PMID:17360775
- hh (hedgehog): hh<bar3> PMID:8756723; hh<ts2> PMID:8756723
- Khc (Kinesin heavy chain): Khc<KO.mutA> (third instar larval stage) PMID:27512046
- LanA (Laminin A): LanA<160> PMID:8787736; LanA<81L> PMID:8787736; LanA<25> PMID:8787736; 2 more
- lz (lozenge): lz<216> PMID:8719770; lz<235> PMID:8719770
- so (sine oculis): so<1> PMID:17360775
- sol (small optic lobes): sol<1> PMID:6428950
